Curated Gene Ontology annotations of one organism
Evidence codes: ISS sequence or structural similarity

extracellular exosome (cellular component, GO:0070062)
- APOE (Apolipoprotein E): located in, ISS

extracellular region (cellular component, GO:0005576)
- APOE: located in, ISS

extracellular vesicle (cellular component, GO:1903561)
- APOE: located in, ISS

multivesicular body, internal vesicle (cellular component, GO:0097487)
- APOE: located in, ISS

melanosome organization (biological process, GO:0032438)
- APOE: involved in, ISS

Organism: Pteropus pselaphon
